Organism: Homo sapiens
Source: miEAA, miRWalk GO mature

microRNAs (11):
hsa-let-7b-5p, hsa-let-7e-5p, hsa-miR-1-3p, hsa-miR-155-5p, hsa-miR-18a-3p, hsa-miR-193b-3p, hsa-miR-324-5p, hsa-miR-423-3p, hsa-miR-484, hsa-miR-590-3p, hsa-miR-92a-3p

microRNA set: GO0031497 chromatin assembly
